NTRK3 (neurotrophic receptor tyrosine kinase 3)
Homo sapiens, KEA3, ARCHS4.coexp library

Content: genes co-expressed with the kinase across public RNA-seq samples

Co-expressed genes (300):
ABAT, ABI2, ACSL6, ADAM22, ADAM23, ADAM32, ADAMTSL3, ADCY1, ADCY2, ADD2, ADGRB3, ADGRL3, AGAP1, AJAP1, AK5, AKAP6, AKT3, ANK2, ANK3, ANKRD36, ANKS1B, APBA1, APC, ARHGAP21, ARHGAP32,
ARHGEF4, ARHGEF9, ARNT2, ARPP21, ASB3, ASTN1, ASTN2, ATCAY, ATP1A2, ATP1B2, ATP2B1, ATP2B2, ATP2B3, ATP8A2, ATP9A, ATP9B, ATRNL1, B3GAT1, BMPR2, BSN, CACNA1E, CACNB4, CADM2, CADPS, CALM1,
CAMK1D, CAMK2A, CAMK2B, CAMK2N1, CAMKV, CAMTA1, CCDC122, CCDC144A, CCDC88A, CDK5R1, CDKL5, CFAP69, CHD5, CHL1, CLASP2, CLCN4, CLIP3, CLVS2, CNKSR2, CNTN1, CPLX2, CREG2, CSMD2, CSMD3, CSRNP3,
CTNNA2, CTNND2, CYP46A1, DCLK1, DGKB, DIRAS2, DISP2, DLG2, DLGAP1, DLGAP2, DNAJC6, DNM1, DNM3, DOCK3, DOK6, DPP10, DPP6, DPYSL2, DTNA, DYNC1I1, ELMOD1, ENC1, ERC2, FAIM2, FAM131B,
FAM228B, FAT3, FAXC, FBXO15, FLRT2, FRK, FRMPD4, FRRS1L, FSIP2, FUT9, GABBR1, GABBR2, GABRA4, GABRA5, GABRB3, GABRG2, GNAL, GNAO1, GPM6A, GPR137C, GPR158, GRIA1, GRIA2, GRIA3, GRIK2,
GRIN1, GRIN2A, GRIN2B, GRM5, GUCY1A2, HCN1, HECW1, HPCAL4, HSPA12A, HTN1, HTR2A, IDS, INTU, JAKMIP3, JPH4, KALRN, KBTBD11, KCNA1, KCNA2, KCNB1, KCNC2, KCNJ9, KCNMA1, KCNQ2, KCNQ3,
KCNT1, KCNV1, KCTD16, KIAA1328, KIAA1549L, KIF1A, KIF1B, KIF21A, KIF3A, KIF3C, KIF5A, KIF5C, LONRF2, LRP1B, LRRC7, LSAMP, MAGI2, MAP1A, MAP1B, MAP2, MAPK10, MAPT, MCF2L2, MGAT4C, MICU3,
MIPOL1, MPPED1, MRTFB, MTURN, MYO5A, MYT1L, NALCN, NAP1L2, NAPB, NBEA, NCAM1, NDRG4, NEGR1, NFASC, NGEF, NMNAT2, NOVA1, NRCAM, NRXN1, NRXN2, NRXN3, NSG2, NTM, ODF2L, OLFM1,
OPCML, OPHN1, OTUD7A, PAK3, PCDH9, PCDHA4, PCLO, PEG3, PEX5L, PGBD5, PGM2L1, PHACTR3, PHF24, PIANP, PLCB1, PLPPR4, PNMA2, PNMA8B, PPFIA2, PPP2R2B, PPP2R2C, PREPL, PSD3, PTPN5, PTPRD,
RAB3C, RAB6B, RAPGEF4, RAPGEF5, RBFOX1, RGS7BP, RIMS1, RIMS2, RIMS3, RNF112, RNF157, RPAP2, RPH3A, RTN1, RUFY3, RUNDC3A, RYR3, SCD5, SCHIP1, SCN1A, SCN2A, SCN2B, SCN3A, SCN3B, SCN8A,
SEPTIN3, SEZ6L, SGIP1, SHC3, SHISA9, SLC1A2, SLC4A10, SLC7A14, SLC8A2, SNAP25, SNAP91, SPARCL1, SPTAN1, SPTBN4, SRCIN1, SRRM4, ST8SIA3, STOX2, STX1B, STXBP1, STXBP5L, SULT4A1, SV2A, SV2B, SYN2,
SYNE1, SYP, SYT1, SYT11, SYT16, TIGD1, TMEM132B, TMEM178B, TMEM59L, TMOD2, TPPP, TRIM2, TRMT9B, TSPAN7, TTC3, TTC7B, TTLL7, UNC13A, UNC13C, UNC80, WDR17, XKR4, ZNF365, ZNF471, ZNF483
